ZNF227 (zinc finger protein 227)
Homo sapiens, ChEA3 tissue library, breast

Content: genes co-expressed with the factor in samples of this tissue

Co-expressed genes (300):
ZNF184, ZNF146, MATR3, ZNF510, ZZZ3, ZNF845, RLIM, ZNF322, SP3, PPP4R2, C3orf38, ZNF654, ERCC6L2, ZBTB33, SOCS4, MIER3, FBXW11, SMARCA5, ZNF627, ZNF77, ZNF112, PDIK1L, ATP11C, ZNF484, ZNF180,
RANBP2, PARG, RAD17, ICE1, PHF6, SCAF8, ARL5B, STAG1, RBAK, ZNF260, SIX4, ARHGAP12, NUDT21, VMA21, ZFP1, ZNF235, FANCM, ZDHHC20, DDX6, ZNF420, ASB7, LIN54, PDS5A, ZNF614, RMP64,
RC3H2, HECTD1, FAM171B, MIB1, RNGTT, PPP6R3, RBM12B, ZFP62, ZBTB6, RAPGEF6, CMTR2, ZBED6, XRN2, MTX3, ZMYM1, OTUD6B, PTPN4, ZUP1, LTN1, PHF3, FAM199X, CAND1, TBK1, ZNF148, XRCC5,
ZNF12, PANK3, ZBTB1, HNRNPLL, PRELID3B, SPAST, CCNT1, NUP54, ARFIP1, ATF2, ANKRD18EP, ZBTB41, CREB1, MAP3K2, DNAJC13, MSH3, ERBIN, FNIP1, LYSMD3, GTF2A1, LARP4, TRAPPC8, MAP3K7, MAP4K3, LRIF1,
TMEM184C, TOPBP1, RBM27, PIKFYVE, HLTF, ZNF572, DMXL1, ASF1A, RLF, ZNF443, CEP192, RPE, TOP2B, ZNF410, DHX40, ATF1, BCLAF1, ATAD2B, ZNF140, BLTP3B, ABHD17B, WARS2, WAPL, ZNF223, ZMYM4,
SPOPL, DPY19L4, TADA1, VCPIP1, SMARCAD1, AGGF1, CCDC117, DCP2, CRNKL1, SETX, ZNF24, NBN, FUBP1, AZIN1, PLCG2, TRMT5, HBS1L, RNF169, ZNF286A, XPO1, PIK3R4, ZNF189, NCBP1, CUL3, EIF4B,
ATR, TAF2, OXR1, COG3, ANKRD13C, NUP58, RPRD1A, INTS2, NIF3L1, SIKE1, ZNF254, CNOT8, GNAI3, CANX, AQR, ZNF252P, ZBED8, STAM2, UBE4A, IDE, TSTD2, VBP1, SF3B1, AP1AR, OSGIN2,
ZNF564, ASNSD1, MSH2, KLHL28, DNAJB14, ACBD5, ERCC8, TRIP12, EXOC6, TMX2P1, ATP6V1A, KLHL11, TOGARAM1, UBR2, DCUN1D4, SMAD5, ZNF644, ZNF816, RANBP6, FAM20B, ZFP90, DHX15, DHX9, TLK2, R3HCC1L,
TASOR, USP37, ARMCX5, ZNF14, TMX1, LRPPRC, PPAT, LMBR1, MSH6, HS2ST1, GORAB, FASTKD3, PPM1A, TBC1D23, FBXO34, AC084219.2, SAMTOR, OR2C3, ZSCAN32, CEP120, EIF3E, MOB1A, ZNF507, GNA13, TAF9B,
ZNF75D, ZNF17, ATG5, THAP12, RNF139, TIGD7, WASHC4, BIRC6, DNA2, CIBAR1, GABPA, GPBP1, DDX3X, MMADHC, FAM185A, FAM91A1, SRBD1, AP5M1, YES1, ZNF451, G2E3, ACAP2, CUL2, ZNF280C, MARCHF7,
NEDD1, MED13, ZC3H11A, GPSM2, GTF3C3, CHIC1, CPSF3, SPAG9, RAD54B, ABCB7, OTULIN, ZSCAN21, MPHOSPH9, ZNF823, FHIP2A, NRAS, ZNF222, NSFP1, SNX4, ZNF776, INPP4B, ATG2B, PRKAR1A, NUP153, ZNF28,
ZNF449, USP38, UBA2, BRCA2, ARFGEF2, JMY, PMS2, ZFYVE16, ANKIB1, AL022067.1, ZNF354C, UTP23, RAB22A, POLR2M, OBI1, ASTE1, CGGBP1, KAT14, EPC2, BRWD1, CD2AP, BAG5, RNF6, ZNF181, FEM1B
